# RFX1 (regulatory factor X1)

Organism: Homo sapiens
Source: ChEA3 tissue library, endocrine glands
Content: genes co-expressed with the factor in samples of this tissue

Co-expressed genes (300):
DOHH, ZNF672, ZSWIM4, ERF, TBC1D22B, RNF114, SNRPA, ATP6V0E1, MXD1, THOC6, ZNF787, OVGP1, PEA15, SLC35A2, ELL, ZNF134, ILRUN, ENOPH1, PPP1R15A, PPT1, GBA1, SNX8, ADAMTS16, CABLES2, PLEKHM2,
GET3, CTU1, HEXB, M6PR, ZBTB17, TMBIM6, NEU1, TRMT61A, KDM5C, RBM18, POLR2K, NFKBIB, PLAGL2, ATP6V0D1, ZNF155, KYAT1, SF3A2, LAMP2, LAMP1, TRIP6, CILP2, DLX2, GMEB2, CLCF1, ARL13B,
MAPKAPK2, SMCR8, INTS9, GEM, HNRNPK, HUS1, TMEM222, ZNF878, RARA, UBALD2, RLF, ARL8B, CD164, H1-10, TUFT1, ZSCAN20, MAP3K19, SLC3A2, SDCBP, PI4K2A, ZNF653, WDR49, DMRTA1, ZNF300, VAC14,
USP36, CNTROB, SACK1G, GGN, AL365181.1, PPM1D, CTNS, RP11-45M22.4, ARL5B, ZNF35, ADAT3, DCAF15, ODC1, RPL12P24, CHRM4, FUBP1, TET3, GJC2, ZFYVE1, ZNF473, ALS2, RNF185, PGAP6, AP5Z1, ADNP2,
ZNF670, DAPK3, MOB2, GDI1, CCDC120, PRNP, RPL21P121, RP11-33O4.2, CAVIN1, RBM19, ELK1, UTP25, DUSP8, TMEM38B, PPP2R2A, MED1, MEX3C, KPNA4, TCF24, ATG14, ZNF316, GALR2, WNT9A, TFAP2E, NEMP1,
TRNAU1AP, ADAM11, CDKN2AIP, LATS2, HMGB1P14, DRC2, VPS18, PEX14, GATAD2B, RP11-392O18.2, FREY1, MTND4P32, PSORS1C1, MAFG, PHLDA2, AC004813.1, STX3, TEX10, EDC3, AMDHD2, PPRC1, SEC61A2, MTND5P26, TAB2, KLHL26,
SCAF4, TNPO2, CTD-2540L5.9, PHF8, SIRT1, MARK2P17, LYPD1, TRIM62, KLF10, RP11-14I17.1, NAP1L1P1, ZBTB11, CBX4, SLC44A2, RASAL2, ZNF887P, ZFYVE27, FBXO11, RAB7A, GLA, RELT, RSPH4A, SGPP1, RP11-456P18.2, LZTFL1,
CELF1, ADCY10, ZNF654, XAB2, NFYA, PPM1AP1, AFTPH, NUP58, PIP4K2C, LRRC8E, LINGO3, MARK2P8, RB1, CDK2, DVL2, POU4F3, RP11-18B3.3, ATXN1L, AC004951.5, SLC7A5P1, ZNF441, QSOX2, GPATCH3, ELOVL4, NPTN,
SNAI1, TLCD3A, TOR1B, KCTD7, ACTG1P20, CDH24, LY96, PNRC2P1, RP11-507K12.1, MEX3D, CREBRF, RP11-18B3.2, PEPD, BBC3, CH507-236L23.2, CH507-338C24.2, AKAP17BP, MIPEPP1, NFIL3, SOCS4, ATP6V1B2, RP11-767N6.2, PLD6, MIA, TOP3A,
ZBTB9, REPIN1, MBD1, PIAS3, B3GNT5, ARL8A, ZBTB2, TRPM7, LIG4, RPL7AP65, SPATA25, POU5F1P4, TNFRSF12A, SLC7A5P2, GRWD1, CWC25, ZNF282, ZNF622, SZRD1, BATF3, AMOTL2, TWSG1, C5orf34, RFK, SERTAD1,
CBX5P1, POMZP3, CDK5R1, RBM24, KDM6B, ETF1, UAP1L1, RRAGD, TAF9, LRRC66, GPR3, ZBTB21, ZNF322P1, TRIM3, MTATP6P19, RAB5C, RELB, ZNF136, MAGEA2, NOL6, AC006355.3, RCOR1, PIP4P1, SNAPC1, HACD2,
CCDC93, MMGT1, THAP1, LSMEM1, UBXN7, RHBDF1, OSTM1, KIAA2013, PLEKHF2, SLC25A44, MEP1B, RP11-575G13.2, CCNT1, UBE2R2, SHOX2, RAVER1, LGALS8, GAS2L3, DYRK3, ZNF317, PUM1, SMG5, LSM14B, TBL3, VPS26C
